Organism: Homo sapiens
Source: Enrichr library ENCODE Histone Modifications 2015 (part 1 of 2)
Set type: genes marked by a histone modification in a cell type, from ChIP-seq
Resource: http://genome.ucsc.edu/ENCODE/downloads.html

Genes (3684):
ALDH1A2, PGC, SELENOP, LOC339807, LOC255512, LAG3, RUVBL1, CCDC18, MOCS2, TEX19, PPP1R9A, CCDC106, MIR4435-1, CD300LG, HES5, ISX, HID1, ZNF621, PLEKHG2, NIBAN2, CCDC40, PTCRA, SNRNP70, LOC646627, CFAP61,
LRP8, IL32, SPN, BIRC3, TRIM8, LOC284798, ULBP1, MIR4708, RPF1, FOXI1, IDH3B, CLDN15, SLC6A9, METTL14, JOSD1, ADGRV1, AGAP2-AS1, PEX26, ASZ1, DHDH, ZNHIT1, ITGB7, ATPAF1, KY, H2AC1,
DHODH, SMPD1, SCAND1, SC5D, LRAT, ZNF594, GLT8D2, SLC5A10, GAS2L3, RBM6, KIFC3, CYTH4, IFI6, LINC01588, SYNC, ACBD6, CTSF, MIR1471, ZNF559, LINC00324, SEMA6A, RTP5, SYCN, KRT3, CLINT1,
IER5L, RPS4X, TBC1D9, UBXN7, MST1, ATP6V0E1, RBL2, TSPYL5, MESP1, HCN3, BMP3, MAOA, HERC5, MPZL3, TMEM140, RASL11A, MIR1250, MARK2P9, LOC100286793, CD74, SNRPB2, PICSAR, NPPC, OXA1L, TLR5,
MSS51, PLXNA4, ABCB11, MVP, MIR4744, ENPP7, LINC00160, TANK, ZNF182, VPS37B, MAP3K5, DET1, KLHDC8B, RHBDL2, GAD2, SRP19, ZNF542P, LOC257396, DNAJB12, RNF183, MIR3198-2, PLPPR2, SNORD83A, DEDD2, GNB4,
PLEKHD1, WDR17, SPAG17, LOC283050, THUMPD3, MOGAT2, PYROXD2, NME9, TMEM135, TMEM179, NOP2, POLR2M, FSTL1, HMOX1, ZNF302, CSNK1A1L, CDC20, NARF, INPP4B, ING1, BEST1, HJV, SSC4D, GRID2IP, BEST2,
GP6, MT1X, KNSTRN, IKZF1, P4HTM, PARP9, FAM120A2P, ACER1, ZNF195, CRISPLD2, NTNG2, MAN1A2, HK1, MIR4322, VSNL1, HAPLN2, MIR1914, DTD1, BICDL3P, LOC100288846, LHX9, BAX, GALNT11, COQ3, CEBPG,
ZFYVE9, RIN1, MTHFD2L, STYK1, BAZ2B, STRADA, DIRC3, ITPKB, ARF3, SNORD86, PSTK, PON1, KLHL30, PICK1, KDELR1, PADI2, DYNC1I2, TMEM217, C11orf71, MDP1, MIR1539, ABLIM2, MRPS17, PRSS22, GIT2,
LOC389458, TRAFD1, TSC22D4, MYLK4, MCFD2, RPL12, SPAG4, KIAA0753, ELANE, GK2, MIR4692, RIC8B, DDX4, CCDC149, SHH, MIR34B, PCDHGA2, SNORA65, GGH, GRHL2, MIR4683, RRP1B, RNY5, FAM171A1, ECPAS,
IFITM5, SCP2, PIK3CD-AS1, ABO, CFLAR-AS1, TRPC4, ST3GAL1, SLC25A10, KCNMB4, SLC27A6, ANKRD34C, TNFSF13, TIMM17B, CDKN1C, SNORD83B, AK3, KDM5B, YKT6, LOC100505687, SNORD1A, EFCAB12, ADARB2, ETNPPL, GPR137, SNORA61,
CRBN, LINC01194, LDLRAD1, SCAMP3, PIPOX, ARIH2OS, ATP10D, ATP7A, TSPO2, ATF7IP2, LINC00486, EDARADD, SCN4B, OR8B2, PNKP, WNT5B, CUL4B, SUCLG2, MCAT, CFP, PLA2G12B, KRR1, RRAD, MYBPC3, BRWD1-AS1,
TSPEAR-AS1, MIR4766, TGOLN2, FAM43A, TCF24, KCND1, MESP2, CHN1, DLX1, PRR16, EBNA1BP2, LAMTOR3, NRAS, DNAI3, ADAM15, MFSD6, C11orf16, MBOAT4, ARHGEF28, LOC400958, TMEM106B, DAPK3, AKAP5, ANKRD31, ANKMY1,
IL27RA, GUCY1A2, HNMT, FYB1, ATXN7L3, NLRC4, ABCC10, SLF1, PNCK, CHRNA6, DKFZP434A062, SPATA42, CRK, COXFA4L3, HIBADH, ARRDC2, PIF1, FDX2, RLN3, FANCL, NEK6, SYS1, TNS1, ITGAX, F7,
LOC100506688, ARPIN-AP3S2, CXCL2, MYDGF, LONRF2, UNC80, NET1, LOC100506451, CLIC3, SLC9A8, SH3TC2, CDHR2, KCTD20, ZNF713, NTPCR, SMYD1, LOC284801, PIGP, ZNF23, GRB7, MIR3125, LOC641298, GDAP1L1, CLDN5, EPS8L1,
LINC00102, PRUNE1, ZNF37A, SPATS1, CCDC150, TGM5, AP2S1, DRC5, SLC12A8, SNORD124, ESAM, LOC386758, IFI30, PLA2G2C, SNTG2, LINC01600, CCDC22, EEF1A2, CA12, TMEM138, CD79A, CD302, LOC100505715, ANGEL1, LOC63930,
CHCHD3, UEVLD, KRTCAP2, ARAP2, SLC5A5, SNORD4B, ANAPC16, TMEM95, BRDT, GRAMD2B, ZNF625-ZNF20, UNC5B, XKR9, CCDC78, CPNE1, INSYN2B, DHRS11, SNORA14A, TRIM61, CA3, PPM1L, LOC440356, MN1, FAM47E, KIAA1586,
SLC33A2, POP1, CARD10, HTR3A, AMPD2, KLHDC8A, KRT222, ZFAT, MCM10, SNORD36B, LSM12, IL17D, FAM27C, TRIM5, DAW1, ADGB, MOGAT1, LOC729178, MIR4309, P2RX6P, MAGOH, LOC728643, CLEC18B, LNX1, MARCHF10,
HYDIN, HDAC9, ZBTB26, PIK3AP1, MUC4, GAL3ST2, LOC284788, CEP295, OTUB1, TMPRSS12, OXTR, MIR1284, R3HCC1, SSH2, BID, COL13A1, SMIM14, LOC100130890, ZNF32, C22orf15, SYT5, LOC253039, NRN1L, COL7A1, MIR3613,
SLC12A3, POFUT4, DNA2, ATP6V0E2, ECHDC3, MNS1, UBXN4, CTSS, TUBB3, FUCA1, NFU1, FZD2, ABCG1, MAN2A2, MIR320A, MUL1, MIR15B, DNAJC12, IRAK2, PDE4C, GSTP1, CHAD, PIERCE1, FUCA2, MUC1,
CHID1, SNORA27, ME1, HUNK, SERPINB5, WAS, FHDC1, ST7-OT4, HSF2BP, PHOSPHO2, CHEK2P2, TMT1A, NOAZFP, GOT1L1, PM20D1, ZNF620, CTSA, LOC728066, MAGEB4, NPY1R, DEPDC5, CHMP1B, DIRAS3, KIF23, B3GAT3,
MIR1915HG, LOC100288181, TMEM215, SNORD21, DGKH, SLC61A1, MIR4310, PRELID3B, VCAN, LOC729668, BCOR, LINC03040, AVPR2, ZNF503, RGS14, RBMS2, DYNLT3, OOSP2, MIR4449, SPEF1, PRELID3A, CCDC9B, TMCO4, XKR8, LY6E,
KCNS3, MIR16-2, LOC401022, LOC100132891, SLC36A4, CA5BP1, AVIL, HGC6.3, RUNDC3B, SPART-AS1, SNX12, CCDC25, LINC00028, SGSM3, NPY4R, CFAP92, NEK11, ZNF707, LOC200726, EZH1, SLC45A2, PEPD, HPCA, ACY3, F5,
SLC3A2, RAB39A, VGLL4, FER1L5, SLC44A3, HYI, ZSWIM2, MIR4435-2, PARD6A, IFIT2, ITIH4, LOC100130581, ORMDL3, LOC100131733, MME, RIMKLA, JAK3, MGST3, FERMT2, SLC68A1, LOXHD1, CAMKMT, MIR4467, CBLN3, SHOX2,
C10orf71, CBR4, ECRG4, UBE2L6, ARFGAP3, ZFP69, PRDX1, LOC100131347, DNAH14, FXN, RAB29, SNORD51, MIR659, GNG13, TSPOAP1, NQO1, MIR3185, NPR1, ATG5, NECAB1, ZNF518A, TARDBP, USP40, PRDX2, FA2H,
DOCK5, LZTFL1, CES2, CNBD2, PIP4K2C, C1orf21, LOC100507410, MIR3648-1, RARA, AQP3, LOC400027, HOXC13, KLRG2, VPS45, MLLT11, ICOSLG, DYNC2LI1, OXCT2, IFITM3, EP400, USP19, UHMK1, LOC150185, LRRN4CL, FSD1,
LOC389705, CAST, OSGIN1, SMIM10, TTC29, MTMR11, USP16, EIF5B, TMEM235, CLDND2, GJC3, INPP5B, BRD9, LDHAL6A, ILDR1, CLUL1, PRSS21, ADIG, GORASP2, B3GNT8, CLK1, PLCB1, ETS2, SLC8A2, MIR4442,
CDADC1, CYP27B1, CAPS2, PIGV, TBPL1, BCO2, TUBGCP2, LY96, TTI1, MAP3K13, CNPY4, NLRC3, SGK3, LOC100131551, MCCD1, NME2, TRIM6-TRIM34, PRDM1, C5orf52, MIR1280, IQCC, CA5B, AURKC, TTPA, SMARCD3,
HIGD1A, SPIRE1, FAM184B, FGF5, LOC100507564, LOC100506874, NOB1, NIT2, TSPAN10, GAPVD1, MIR3913-1, ZC2HC1A, MBIP, KLC3, ZNF777, LOC401431, FNDC1, CHURC1, TRAIP, OSCP1, RAB25, SIKE1, EFCAB13, DDX3X, PACSIN1,
TMEM165, MAP3K7CL, SHMT1, CDR2L, PLEKHG3, KIAA1217, KRTAP12-1, LINC02913, MIR4757, PROCA1, THRSP, PRKDC, RELB, ARHGAP10, TLN2, WDR53, SLC25A12, NDUFA8, NEURL1, SFXN2, LTB4R2, DBNDD2, C1R, GIMAP2, ST7-AS1,
SNORD42A, C3, TOMM20, SLC25A27, CTRB1, NOL3, C5orf63, MRPL19, SMYD3, TXNDC17, SPOCK2, NGB, UNC119B, GSTM2, VPS13D, SULT2A1, PGAP4, DPEP1, RGS22, TYROBP, B3GNT3, PRORSD1P, ASB16, POLA1, NEFL,
TULP3, FURIN, ALOX5AP, INHA, SLC10A4, COL8A2, RASGRP3, PABPN1, TGFB2, SPATA16, DMRT2, NDFIP1, RHBDF2, TIGD6, KPNA3, ADTRP, GRIK1-AS2, FEZ2, ATRNL1, IL1RN, SNX25, SNAPIN, CDH15, ZKSCAN2, CDH1,
KCTD8, EPB41L4A-DT, LOC100505933, SPG11, SYK, DAAM2, CEMIP, CDCA7L, LYN, NUP58, FABP5P3, COX6C, SPATC1, BPNT2, PAGE5, ZSCAN25, GADL1, PCED1B, RBM18, PPP1R14D, SASS6, FOXJ1, FBXW2, TMEM169, BMP4,
EFR3A, FBXO17, MIR4497, RNF144A, OCIAD2, PTGER4, EFTUD2, LOC388553, SPACA1, NKX2-6, ARFGEF3, SHC4, KCND3, DNAH11, CST9L, LOC100499177, WFDC3, COMMD8, MAP7, SAE1, DBX2, HUWE1, BLOC1S1-RDH5, PARL, LOC100129518,
FAN1, SNORA26, MTERF3, GPR139, IMPDH2, MRGPRG-AS1, LOC100128675, CXCL1, LINC02716, PHF24, TOMM34, TNFRSF14, C20orf173, MIR1307, ZNF559-ZNF177, P2RX7, HAPLN3, NCKAP1L, FIGNL1, MIR4732, DLGAP1-AS1, ZMAT4, TBX6, OTOP3, MIR4797,
DOK1, ELK4, VTN, GPR63, CPAP, PARS2, CYP2S1, ADCY5, RLBP1, TSKS, RTEL1-TNFRSF6B, LOC100506343, HAS1, MBTPS2, RHOT2, SEPTIN12, BLTP3B, LACC1, PECAM1, ALKBH2, GNAI3, PPCDC, HDGFL3, ZNF544, PLCXD1,
DDB2, LOC284576, ELAC1, S1PR3, ZMYM3, MIR144, DHRS4-AS1, FUT4, ELP6, PXT1, MAPK8IP1, NDUFA13, MDM2, ACYP1, PSMD4, PEDS1-UBE2V1, TMSB15B, PTPRE, KLK6, NUCLEOLIN, CIMAP3, CELA2A, HMGCL, NLRP14, TMEM59L,
GBA1, HVCN1, NR3C2, CYP20A1, TEX29, MAP10, DPM2, STX3, TCF23, FXYD3, GOT2, APOC1P1, LYPLAL1, LINC00051, SNORD15B, IMPACT, CYP4V2, SCAND3, SLC11A2, NMI, PAQR6, BCRP3, BIN3, ASPRV1, SLC5A11,
NT5C3A, RPS5, ABHD12B, ELMOD2, MAFA, GFPT1, SYNPO2L, MIR3165, NHEJ1, COL5A3, MIR1827, BAG2, PM20D2, MIR378D2, HAMP, ATG101, TRAPPC5, SLC22A15, PXYLP1, CDC42SE1, CABLES1, BUB1B, GGT6, RCBTB2, ZNF441,
MAP7D3, KIF14, ZNF528, CHCHD1, PLCXD2, ICA1, HAP1, C4BPB, TMED5, SZRD1, STK38L, MEIG1, AP5Z1, FLVCR1-DT, CALHM2, SUSD4, F2RL3, TBX20, HS1BP3, KCNN3, RSPH4A, SPAST, ST8SIA4, DNAI2, CENPQ,
CAPN12, DAGLA, ZNF843, PLSCR3, P2RY2, SLAMF7, GSTM5, CALB2, TMEM212, LOC100505658, MSH4, CASK, SBNO2, ADD3, NLK, SEMA3C, TAFA2, NDUFA5, TRPM7, PRRG4, CNRIP1, ERCC1, TNFAIP8L2-SCNM1, CDC45, PINK1,
CRYBB1, PELO, MMACHC, RIMS1, MIR647, OR8B8, SSR4P1, RNF13, TKTL2, MIR99B, GAS6-DT, LOC150197, PKIG, MORN2, CNGA1, SMTN, SNAPC5, LOC392232, MIR93, PPP2R5A, SULT4A1, CAD, ALG8, ARL3, GBP2,
RAD54B, ZNF688, LOC100616668, ELOVL3, ST6GALNAC1, METTL2B, MIR452, ZSCAN12P1, TEKT4P2, PLEKHG5, IL17RC, TSHZ1, SNORA44, MAGIX, PEAK3, PTPN23, MIR4762, ASB9, LOC100506394, KDSR, GINS1, ACAD11, ACBD3, TMEM38B, RCL1,
DLX3, CCL28, SAMD15, PSAT1, PIANP, RLF, SIRAL2, ABTB3, LIPA, KLHL42, DTNBP1, NPM3, MIR3909, ANXA6, CASZ1, ZNF526, CRPPA, RPS6KL1, ZNF660, DNM3, PRR15L, FADD, KLHDC1, NAF1, STC1,
LINC00319, JCHAIN, ZNF527, CHRNE, LOC100271832, WFDC1, CACNB2, TASOR, TRPC2, ZFYVE19, HLF, NOXO1, TACR2, ZNF473CR, LRRC4B, LOC100132526, ANKRD53, KCNT1, KIF6, WASHC2C, RNF223, MCMDC2, TTC24, NCAPD3, CEP250,
CCDC74B, CARD9, LDHAL6B, FLVCR2, PRRT2, ADORA3, SMAD5-AS1, CLEC9A, CD300A, CLCN3, XK, KIFC2, TREH, ENPP5, BBS12, SP7, GHRL, S100A11, VTRNA2-1, CDKL5, LRSAM1, DCK, GFRA4, DIP2B, SPECC1,
STAP2, MLF1, TANC1, BEND3, MS4A13, SMARCB1, RNASE1, DNMT3A, RILPL2, RBP5, MED10, ZNF615, TIMP1, MAEL, ADGRE5, ZNF204P, GNAO1-AS1, RASSF1, TAGLN, LOC100507634, CTSL, ZNF491, PRNP, GPR20, RHOBTB1,
PNMA8A, TMEM14A, IFI27L2, DOCK7, ERICH6, HAGHL, ABCA6, PFDN5, BCL2L2-PABPN1, ZNF16, FRMPD1, ZNF563, EMC9, RHOBTB2, CHIC2, TRPA1, SLC14A1, LOC283481, SNORD47, ASPHD1, MOGAT3, TAF1C, DPF2, PHETA2, LOC400236,
NUDT17, CAMK2D, GRIN2D, SMIM3, INO80B-WBP1, LEKR1, DBIL5P, ABCG2, SLC44A2, TADA3, LOC100507066, SGO2, IGFL4, ACVR1C, MIR4687, CDIP1, CD72, NLE1, PXMP4, SNX29P2, AKR1B10, PLSCR4, LIPT1, LOC339529, SEMA5B,
CIDEA, PAH, NCOA3, LOC100129046, ABCA5, RAET1E, LRRC38, CHRM1, CMPK2, INPP5D, DGLUCY, MLXIPL, ZNF589, STK35, PREX2, LOC100507194, CEP70, P2RX1, NIBAN3, LINC02860, LOC100233209, HNRNPF, ZNF821, SQOR, CCDC13,
NFE2, ERCC6L2, IPO7, PLCD1, SVOP, PTPRVP, CTTNBP2NL, UBL3, ZNF169, IFT140, CHAC2, ABRACL, ATP2A1, FMR1NB, GPRC5A, SLC9A7P1, CCDC144CP, AZIN2, PRKN, SSR2, PTP4A1, MIR4470, MAN2B1, BTG3, TSPAN2,
BTBD17, SEPHS2, ATP13A2, ABCB4, ABHD10, GLRX2, GPI, SNORA37, TSPAN33, TGM2, FAM161B, FER, ERRFI1, FRAS1, CAVIN1, MIR3684, ITPRIPL2, PNMA3, SNORD36C, MIR25, CLSTN1, LIMCH1, LOC285000, MIR3656, ZSCAN26,
CCDC167, LOC678655, TNFAIP6, STK26, SLC38A7, CTPS2, GGACT, NMU, PRSS16, RAB30, PUS7, LOC286190, CCDC50, MORF4L2, MRPL22, MS4A2, WDR41, RTEL1, STEAP1, LGALS9, NUP210, B4GALT4, POU2AF1, FKBP5, HACD1,
CALML3, NSUN5, SCN5A, ZCWPW1, CAMLG, SNORA51, SNORD37, C1orf210, LRRC32, MLLT10P1, CUL5, ARMCX1, PRDX4, CTRC, RAB41, ZSCAN2, DSCAML1, MIPOL1, PRPF18, TP53I11, JPH1, CLDN6, C2orf72, SNORD1B, SLC29A3,
SYCP3, LOC643988, RAPGEF3, NCAN, HFE, ANKS1A, LOC100132077, MED11, TASOR2, CPSF3, SEMA6B, DNAJB9, ITGB1BP2, C20orf202, INPP5E, PLIN5, NT5C3B, NOD2, AQP11, DNAAF4-CCPG1, CFAP53, NSD1, CHRNA5, PSMD5, LINC02897,
NINJ2, LRRC71, NSUN4, IL12RB1, ZNF488, OAF, C19orf81, MIOS, ASCC3, KATNA1, BPI, LRRC1, FZD5, BMP6, ZNF92, F3, PGGT1B, NUAK2, WDR87, LCN2, GGNBP1, SLC22A20P, SPOCD1, BDKRB2, NUB1,
SCNN1D, PPT1, TNFRSF4, CDC25B, PSKH2, EPOR, PTPRF, PRR19, CHMP2B, LOC401397, CCDC63, STEAP4, RBM4B, DDRGK1, UCN2, LOC440925, TMEM168, PTGES, ZNF69, HHIP, PRRG2, LCN15, MIR3936, NCEH1, TREML2,
CATSPERT, SNX4, CYMP, FAM133B, PAX5, OR4K5, MZT2B, SPEM1, ZNF215, CIMIP2B, PVR, MIR3679, LOC100133091, CCDC71, LOC100506025, CALML5, CTAGE7P, PTPRU, LMCD1, TCEAL1, TEF, SOST, TSSK6, CCNB1, KHDC1,
ENO1, JUNB, SLC28A1, COA7, IL15RA, PERM1, KIT, HILPDA, NEXN, ATP5F1A, MX1, LOXL2, SUB1, MIR199A1, FAM181B, FOXD1, LOC338651, MIIP, OTOF, CD33, KLK13, ZGLP1, OCRL, LOC100506757, AKNA,
FER1L4, FIS1, DYNLRB2, IKBKE, PPP1R42, SLC39A8, PLAAT1, MIR550A3, TNFSF10, COL2A1, MYZAP, LOC100289178, SCARNA9, PEX11G, VWA3B, TRAM1, PROZ, KLHDC9, ENDOG, PCAT4, NEBL, SHFL, SAMD12, MIR648, EDN1,
SCG5, METAP1D, MED15, RRP12, MIR106B, CNOT9, APOE, MIR195, CDC27, SCARB2, ATL1, LINC00852, PTENP1, SLC52A3, MIR4263, LOC285084, TMEM143, IFT43, STPG4, EMX1, CLDN7, ZNF134, PTH2R, LOC648809, RPS10-NUDT3,
STARD8, SYN1, ARG1, ALKBH3, PRDM5, MAP2, C12orf43, MAGED1, INPP5J, EIF3M, ODAD1, MRPL53, RASGRF1, L3MBTL3, SNORA63, CDC42EP5, EIF2AK1, MAP4K1, SPRED3, HUS1, INO80B, TBPL2, ZNF234, CHD1L, CHEK1,
LOC100131434, TMEM248, MIR3160-2, PDGFRB, SAT2, ADAD2, PEDS1, CDC73, RIGI, DNAH12, DOP1B, RP1L1, RASIP1, SERPINC1, MT2A, MIR933, USP11, GSTM3, BCAP29, LOC643650, TMEM35B, PRR5-ARHGAP8, C9orf43, SNX2, CTSL3P,
DLG3, HSPB6, LOC100292680, HHIPL2, HPSE, ALAS2, IL17C, SLC37A3, GHDC, PSD, IER3IP1, LOC644145, APOBEC3H, SPOUT1, ARHGEF12, RRM1, LOC100287765, BAIAP2L1, ERBB4, NAPG, CHST13, SLC9A7, TCAF1, ACCSL, ALOX12,
PARVA, FAM138B, CHURC1-FNTB, ZNF815P, VMA21, BRCA2, CIMAP1C, ARB2A, APOL2, MAP4K5, CTRL, MDM4, ENDOD1, UPK3B, DNAH3, DUSP19, TM4SF19-DYNLT2B, LMF1, RARS1, CSF1R, VWA5B1, WDR35, SDS, RELN, FAM138D,
FAM50B, L2HGDH, ZNF518B, SNORD88C, TFF1, CMTM7, ACP4, SUMF2, ABHD1, SLC25A51, MIR4754, TMEM156, SPATA41, ATP5MC2, ZNF710, C17orf100, CLPX, ETAA1, MYOM3, RYR1, TEX11, VRK2, KLC2, TMPRSS9, DENND1C,
LOC729176, NKX6-3, CTNND1, ZFP42, GPR132, ZDHHC19, LOC282997, LOC100506866, DMAC2L, CFL2, APOD, SNORA13, HMSD, ATP8B4, LOC100507156, FBXO21, ANXA2P2, NT5C1A, RAC2, IL13RA1, CYB561D1, BCRP2, ANGPTL2, CCDC81, CTAGE1,
SMO, ECT2L, CPLX3, PBDC1, AXL, XKRX, ANKRD2, LOC645434, ZNF205-AS1, UGGT2, ZNF556, ANGPT2, PPID, LOC100506810, MIR324, CFAP126, LCN6, SLC38A4, MIR4670, CHST3, P4HA2, ELFN2, SPATA12, OR8G1, CLEC2B,
C22orf23, ANGPTL6, GUSB, FASLG, UBXN1, TULP2, NAXD, LYZ, DHX58, LOC84931, EVL, NR5A1, RAMP3, RTL8B, PKP1, GGA1, LOC100131060, CDRT15P3, ICAM3, PRTFDC1, OSBPL6, ATG7, KLC1, EVA1C, CCDC146,
AP1M2, LRG1, RNF144B, CRYBA4, TMEM150B, TBC1D7, PGF, FAHD1, KRTCAP3, LOC442421, LOC440700, ERCC4, SLC25A52, GATA6, UBE2S, LXN, GATAD1, MIR3978, EBPL, NT5C, LINC01512, CKMT2, GPR37, CEP41, KLHL4,
TRIM6, GPX6, GRK1, LOC387646, RBM12, DPY19L2, SLC17A5, ZNF334, MT1G, KIF4B, MIR3939, HSPB9, LINC00518, SNORD38A, PELI1, OR52N2, APH1A, MIR1265, ADHFE1, KAT2A, TMA16, SP5, PTCH2, GZMM, ARPC5,
MIR4729, HAGH, CXCR1, MIR3157, HSPB1, MMP19, ISM2, MEN1, SLC37A4, RNFT2, NAA25, ZNF774, ZNF670-ZNF695, LOC100128398, FIBCD1, SLC2A12, HYLS1, TCP11L1, LOC641518, ECEL1P2, IL18, CR2, SLC25A16, RCC1L, LRRC61,
OR7G1, UNC13A, BMAL2, CCDC110, CCDC163, CALM1, NAPSA, SNN, MRPS2, LPCAT2, KLB, DCTN3, PTGER1, SNORA80B, UMODL1-AS1, CMTM8, RNASEH2A, UBE2E2, MIR4285, TMEM185B, RNPEP, LEFTY2, SELENOM, LBX1-AS1, LOC100129083,
DLX4, MANSC1, GRIK1, HEY2, MOB2, MAP1LC3B2, SLC12A6, SUSD3, ERCC6, AATF, C15orf40, VHL, TRMT2B, TNPO3, DSN1, PRR9, SEZ6L2, DNER, DNAH2, FLJ42351, LARGE2, NHLRC1, TCN2, TAGLN2, AQP7,
LPL, VEPH1, FHL2, PRICKLE1, MPI, ZNF639, AGAP2, DSTNP2, COPRS, PACRG, DUSP21, FOXD3, CDC25A, RIPOR3, POLR1B, ADAM30, RPP25, SHLD1, TRIQK, NICOL1, MISO1, PANK2, LRRC72, SULT1A2, MMUT

Gene list: H3K4me1 K562 hg19
